Organism: Homo sapiens
Source: Gene Ontology annotations
Aspect: biological process
Evidence codes: IEA electronic annotation; ISS sequence or structural similarity

Genes annotated directly (2):
- CTSL (cathepsin L): involved in, ISS
- PCSK2 (proprotein convertase subtilisin/kexin type 2): involved in, ISS; IEA

GO term: enkephalin processing
The formation of mature enkephalin, a pentapeptide hormone involved in regulating pain and nociception in the body by proteolytic processing of enkephalin propeptide.
Identifier: GO:0034230
Synonyms: enkephalin formation; peptide enkephalin formation; peptide enkephalin processing
Parent terms: is a peptide hormone processing
